spindle pole (GO:0000922)
Caenorhabditis elegans, WormEnrichr library GO Cellular Component AutoRIF Predicted zscore

Set type: genes predicted for the term from their co-expression with genes already linked to it

Genes (200):
act-2, ani-1, apr-1, ari-1.4, athp-1, bltp-2, brf-1, C08F8.3, C27D9.1, C32D5.10, C49F5.6, C50B6.3, C50E3.5, C50F2.2, cbd-1, ccep-97, ccr-4, cdc-25.1, cdt-2, ced-3, ced-9, citk-2, cpb-3, crml-1, ctf-4,
cye-1, cyk-4, D1044.6, daf-18, deps-1, dna-2, dnsn-1, drsh-1, dscc-1, dsh-2, dut-1, ect-2, efl-1, egg-3, emb-5, ergo-1, F23D12.2, F26G1.1, F31F6.2, F31F6.3, F33E11.3, F41G3.6, F46B6.5, gla-3, gld-3,
glp-1, gon-14, gon-4, gpd-1, gsox-1, H04D03.2, hat-1, hcp-1, hcp-4, hcp-6, him-1, him-17, hira-1, hpo-40, hrde-1, hrpf-2, hsr-9, icp-1, ifet-1, imb-2, ints-7, isw-1, K09E3.7, K12D12.5, kin-4,
klp-19, lem-4, let-99, lex-1, lin-36, lin-54, lotr-1, mbtr-1, mcd-1, mcm-10, mcm-2, mcm-3, mcm-4, mcm-7, meg-1, meg-2, meg-3, meg-4, mei-1, mel-28, memi-1, memi-2, memi-3, mes-1, mes-4,
mex-1, mex-5, mig-5, mip-1, mip-2, mre-11, mut-7, nasp-2, nefr-1, nemp-1, nos-1, npp-10, npp-14, npp-21, npp-3, npp-5, npp-7, npp-8, ntl-2.2, oops-1, orc-1, orc-4, par-3, pgap-1, phf-10,
picc-1, pig-1, plk-1, pold-1, pole-1, ppm-1.D, pqn-59, puf-5, puf-6, pup-2, R05H10.3, R09A8.2, rad-51, rcor-1, rga-3, rict-1, rif-1.1, rmh-1, rnp-8, rnr-1, rsa-2, samp-1, sas-1, scc-1, scc-3,
sep-1, sin-3, smc-3, smc-4, smc-6, snpc-1.2, snpc-4, spd-2, spn-4, sqv-5, srgp-1, sumv-1, sun-1, sup-17, sur-2, swsn-7, T07C4.3, T19H12.2, T24D1.2, tbb-1, tbp-1, tim-1, tlk-1, top-2, trcs-2,
ubr-5, ulp-2, unc-59, unc-71, usip-1, W03C9.2, W04A8.6, W06B4.1, wago-1, wdr-5.3, wee-1.3, xpo-1, Y119C1A.1, Y14H12B.2, Y24F12A.1, Y43E12A.3, Y48G1C.8, Y53F4B.9, Y77E11A.7, zen-4, zif-1, ztf-20, zwl-1, zyg-12, zyg-9
